Organism: Homo sapiens
Source: Harmonizome dataset DisGeNET Gene-Disease Associations
Set type: disease
Association: gene-disease associations curated from genetic association studies
Measurement: genetic association by data aggregation from genome-wide association and other genetic association studies

Genes (25):
ASXL3, BTK, COL11A1, COL11A2, COL2A1, EDN1, FIG4, FLNA, GNAI3, IRF6, MYMK, NFASC, NFIX, PEX16, PLCB4, POLR1C, POLR1D, RBM10, RSPO2, RUNX2, SNRPB, SOX9, TCOF1, TGDS, VAC14

Gene set: Glossoptosis
Posterior displacement of the tongue into the pharynx, i.e., a tongue that is mislocalised posteriorly. (Human Phenotype Ontology, HP_0000162)
Link: https://www.disgenet.org/browser/0/1/0/C0267048
